Compound: meprobamate
Species: Homo sapiens
Database: DSigDB
Evidence: approved drug, PubChem bioassay activity

Targets (16):
- GABRG3 (gamma-aminobutyric acid type A receptor subunit gamma3)
- GABRB1 (gamma-aminobutyric acid type A receptor subunit beta1)
- GABRG2 (gamma-aminobutyric acid type A receptor subunit gamma2)
- GABRA5 (gamma-aminobutyric acid type A receptor subunit alpha5)
- GABRP (gamma-aminobutyric acid type A receptor subunit pi)
- GABRD (gamma-aminobutyric acid type A receptor subunit delta)
- GABRA6 (gamma-aminobutyric acid type A receptor subunit alpha6)
- GABRA4 (gamma-aminobutyric acid type A receptor subunit alpha4)
- GABRQ (gamma-aminobutyric acid type A receptor subunit theta)
- GABRB2 (gamma-aminobutyric acid type A receptor subunit beta2)
- GABRG1 (gamma-aminobutyric acid type A receptor subunit gamma1)
- GABRE (gamma-aminobutyric acid type A receptor subunit epsilon)
- GABRA3 (gamma-aminobutyric acid type A receptor subunit alpha3)
- GABRA2 (gamma-aminobutyric acid type A receptor subunit alpha2)
- GABRB3 (gamma-aminobutyric acid type A receptor subunit beta3)
- GABRA1 (gamma-aminobutyric acid type A receptor subunit alpha1)
